# Aplasia/Hypoplasia of the iris

Organism: Homo sapiens
Source: Human Phenotype Ontology gene annotations

Absence or underdevelopment of the iris.

Genes with this phenotype in their diseases (64):
- B9D1 (B9 domain containing 1): Meckel syndrome (ORPHA:564, frequent)
- B9D2 (B9 domain containing 2): Meckel syndrome (ORPHA:564, frequent)
- BAZ1B (bromodomain adjacent to zinc finger domain 1B): Williams syndrome (ORPHA:904, occasional)
- BDNF (brain derived neurotrophic factor): WAGR syndrome (ORPHA:893, very frequent)
- BRCA1 (BRCA1 DNA repair associated): Fanconi anemia (ORPHA:84, occasional)
- BRCA2 (BRCA2 DNA repair associated): Fanconi anemia (ORPHA:84, occasional)
- BRIP1 (BRCA1 interacting DNA helicase 1): Fanconi anemia (ORPHA:84, occasional)
- BUD23 (BUD23 rRNA methyltransferase and ribosome maturation factor): Williams syndrome (ORPHA:904, occasional)
- CC2D2A (coiled-coil and C2 domain containing 2A): Meckel syndrome (ORPHA:564, frequent)
- CEP290 (centrosomal protein 290): Meckel syndrome (ORPHA:564, frequent)
- CLIP2 (CAP-Gly domain containing linker protein 2): Williams syndrome (ORPHA:904, occasional)
- CSPP1 (centrosome and spindle pole associated protein 1): Meckel syndrome (ORPHA:564, frequent)
- DNAJC30 (DnaJ heat shock protein family (Hsp40) member C30): Williams syndrome (ORPHA:904, occasional)
- EIF4H (eukaryotic translation initiation factor 4H): Williams syndrome (ORPHA:904, occasional)
- ELN (elastin): Williams syndrome (ORPHA:904, occasional)
- ERCC4 (ERCC excision repair 4, endonuclease catalytic subunit): Fanconi anemia (ORPHA:84, occasional)
- FAAP100 (FA core complex associated protein 100): Fanconi anemia (ORPHA:84, occasional)
- FANCA (FA complementation group A): Fanconi anemia (ORPHA:84, occasional)
- FANCB (FA complementation group B): Fanconi anemia (ORPHA:84, occasional)
- FANCC (FA complementation group C): Fanconi anemia (ORPHA:84, occasional)
- FANCD2 (FA complementation group D2): Fanconi anemia (ORPHA:84, occasional)
- FANCE (FA complementation group E): Fanconi anemia (ORPHA:84, occasional)
- FANCF (FA complementation group F): Fanconi anemia (ORPHA:84, occasional)
- FANCG (FA complementation group G): Fanconi anemia (ORPHA:84, occasional)
- FANCI (FA complementation group I): Fanconi anemia (ORPHA:84, occasional)
- FANCL (FA complementation group L): Fanconi anemia (ORPHA:84, occasional)
- FANCM (FA complementation group M): Fanconi anemia (ORPHA:84, occasional)
- FKBP6 (FKBP prolyl isomerase family member 6 (inactive)): Williams syndrome (ORPHA:904, occasional)
- FOXC1 (forkhead box C1): Axenfeld-Rieger syndrome (ORPHA:782, very frequent)
- GTF2I (general transcription factor IIi): Williams syndrome (ORPHA:904, occasional)
- GTF2IRD1 (GTF2I repeat domain containing 1): Williams syndrome (ORPHA:904, occasional)
- GTF2IRD2 (GTF2I repeat domain containing 2): Williams syndrome (ORPHA:904, occasional)
- LIMK1 (LIM domain kinase 1): Williams syndrome (ORPHA:904, occasional)
- MAD2L2 (mitotic arrest deficient 2 like 2): Fanconi anemia (ORPHA:84, occasional)
- METTL27 (methyltransferase like 27): Williams syndrome (ORPHA:904, occasional)
- MKS1 (MKS transition zone complex subunit 1): Meckel syndrome (ORPHA:564, frequent)
- NCF1 (neutrophil cytosolic factor 1): Williams syndrome (ORPHA:904, occasional)
- NDP (norrin cystine knot growth factor NDP): Coats disease (ORPHA:190, occasional)
- PALB2 (partner and localizer of BRCA2): Fanconi anemia (ORPHA:84, occasional)
- PAX6 (paired box 6): WAGR syndrome (ORPHA:893, very frequent)
- PITX2 (paired like homeodomain 2): Axenfeld-Rieger syndrome (ORPHA:782, very frequent)
- RAD51 (RAD51 recombinase): Fanconi anemia (ORPHA:84, occasional)
- RAD51C (RAD51 paralog C): Fanconi anemia (ORPHA:84, occasional)
- RFC2 (replication factor C subunit 2): Williams syndrome (ORPHA:904, occasional)
- RFWD3 (ring finger and WD repeat domain 3): Fanconi anemia (ORPHA:84, occasional)
- RPGRIP1 (RPGR interacting protein 1): Meckel syndrome (ORPHA:564, frequent)
- RPGRIP1L (RPGRIP1 like): Meckel syndrome (ORPHA:564, frequent)
- SLX4 (SLX4 structure-specific endonuclease subunit): Fanconi anemia (ORPHA:84, occasional)
- STX1A (syntaxin 1A): Williams syndrome (ORPHA:904, occasional)
- TBL2 (transducin beta like 2): Williams syndrome (ORPHA:904, occasional)
- TCTN1 (tectonic family member 1): Meckel syndrome (ORPHA:564, frequent)
- TCTN2 (tectonic family member 2): Meckel syndrome (ORPHA:564, frequent)
- TCTN3 (tectonic family member 3): Meckel syndrome (ORPHA:564, frequent)
- TMEM107 (transmembrane protein 107): Meckel syndrome (ORPHA:564, frequent)
- TMEM216 (transmembrane protein 216): Meckel syndrome (ORPHA:564, frequent)
- TMEM231 (transmembrane protein 231): Meckel syndrome (ORPHA:564, frequent)
- TMEM237 (transmembrane protein 237): Meckel syndrome (ORPHA:564, frequent)
- TMEM270 (transmembrane protein 270): Williams syndrome (ORPHA:904, occasional)
- TMEM67 (transmembrane protein 67): Meckel syndrome (ORPHA:564, frequent)
- TXNDC15 (thioredoxin domain containing 15): Meckel syndrome (ORPHA:564, frequent)
- UBE2T (ubiquitin conjugating enzyme E2 T): Fanconi anemia (ORPHA:84, occasional)
- VPS37D (VPS37D subunit of ESCRT-I): Williams syndrome (ORPHA:904, occasional)
- WT1 (WT1 transcription factor): WAGR syndrome (ORPHA:893, very frequent)
- XRCC2 (X-ray repair cross complementing 2): Fanconi anemia (ORPHA:84, occasional)

Further genes annotated to more specific terms (68):
- ADAMTSL1 (ADAMTS like 1)
- DIS3L2 (DIS3 like 3'-5' exoribonuclease 2)
- SDHAF2 (succinate dehydrogenase complex assembly factor 2)
- MAFB (MAF bZIP transcription factor B)
- BTRC (beta-transducin repeat containing E3 ubiquitin protein ligase)
- ITPR1 (inositol 1,4,5-trisphosphate receptor type 1)
- DLX5 (distal-less homeobox 5)
- PIK3R1 (phosphoinositide-3-kinase regulatory subunit 1)
- REST (RE1 silencing transcription factor)
- ELP4 (elongator acetyltransferase complex subunit 4)
- CTBP1 (C-terminal binding protein 1)
- IGF1R (insulin like growth factor 1 receptor)
- MDH2 (malate dehydrogenase 2)
- TRIM44 (TRIM family member 44)
- SLC25A11 (solute carrier family 25 member 11)
- NSD2 (nuclear receptor binding SET domain protein 2)
- KIF1B (kinesin family member 1B)
- SOX10 (SRY-box transcription factor 10)
- LAMB2 (laminin subunit beta 2)
- STIM1 (stromal interaction molecule 1)
- PAX3 (paired box 3)
- NF1 (neurofibromin 1)
- POU6F2 (POU class 6 homeobox 2)
- RBSN (rabenosyn, RAB effector)
- FAM111A (FAM111 trypsin like peptidase A)
- HHAT (hedgehog acyltransferase)
- SALL4 (spalt like transcription factor 4)
- RET (ret proto-oncogene)
- FBN1 (fibrillin 1)
- MITF (melanocyte inducing transcription factor)
- CTR9 (CTR9 component of Paf1/RNA polymerase II complex)
- WNT10B (Wnt family member 10B)
- PORCN (porcupine O-acyltransferase)
- TRIM28 (tripartite motif containing 28)
- FGFRL1 (fibroblast growth factor receptor like 1)
- FOXE3 (forkhead box E3)
- COL4A1 (collagen type IV alpha 1 chain)
- DLX6 (distal-less homeobox 6)
- CPLX1 (complexin 1)
- FH (fumarate hydratase)
- SDHB (succinate dehydrogenase complex iron sulfur subunit B)
- PAN2 (poly(A) specific ribonuclease subunit PAN2)
- WHCR (Wolf-Hirschhorn syndrome)
- ERCC6 (ERCC excision repair 6, chromatin remodeling factor)
- DLST (dihydrolipoamide S-succinyltransferase)
- GPC3 (glypican 3)
- SDHC (succinate dehydrogenase complex subunit C)
- LDHD (lactate dehydrogenase D)
- SDHA (succinate dehydrogenase complex flavoprotein subunit A)
- SDHD (succinate dehydrogenase complex subunit D)
- SEM1 (SEM1 26S proteasome subunit)
- VHL (von Hippel-Lindau tumor suppressor)
- VSX1 (visual system homeobox 1)
- LRP2 (LDL receptor related protein 2)
- WDR73 (WD repeat domain 73)
- LETM1 (leucine zipper and EF-hand containing transmembrane protein 1)
- H19 (H19 imprinted maternally expressed transcript)
- TP63 (tumor protein p63)
- MAX (MYC associated transcriptional regulator X)
- TMEM127 (transmembrane protein 127)
- EPS15L1 (epidermal growth factor receptor pathway substrate 15 like 1)
- MIR184 (microRNA 184)
- FGFR1 (fibroblast growth factor receptor 1)
- CPAMD8 (C3 and PZP like alpha-2-macroglobulin domain containing 8)
- TRIP13 (thyroid hormone receptor interactor 13)
- CHN1 (chimerin 1)
- FBXW4 (F-box and WD repeat domain containing 4)
- HS2ST1 (heparan sulfate 2-O-sulfotransferase 1)

Identifier: HP:0008053
Synonyms: Absent/small iris; Absent/underdeveloped iris
Parent terms: is a Abnormality iris morphology; is a Aplasia/Hypoplasia affecting the uvea; is a Aplasia/Hypoplasia affecting the anterior segment of the eye
Child terms with annotated genes: Aniridia (47); Hypoplasia of the iris (37)
